# catecholaminergic polymorphic ventricular tachycardia 4

Organism: Drosophila melanogaster
Source: Alliance of Genome Resources disease annotations
Evidence codes: IEA electronic annotation

A catecholaminergic polymorphic ventricular tachycardia that is characterized by autosomal dominant inheritance and has material basis in heterozygous mutation in the CALM1 gene on chromosome 14q32.

Associated genes (1):
- Cam (Calmodulin): implicated via orthology, IEA based on CALM1 (Hsa)

Identifier: DOID:0060678
Synonyms: CPVT4; CVPT4
Parent terms: is a catecholaminergic polymorphic ventricular tachycardia
